Organism: Mus musculus
Source: Alliance of Genome Resources curated wild-type expression (part 5 of 5)
Aspect: anatomical structure

Genes expressed here, continued:
- 1810055G02Rik: (TS23, RNA in situ) PMID:21267068
- Tubb4a: (TS23, RNA in situ) PMID:21267068
- Usp14: (TS23, RNA in situ) PMID:21267068
- Ca11: (TS23, RNA in situ) PMID:21267068
- Bphl: (TS23, RNA in situ) PMID:21267068
- Mir669a-1: (TS23, RNA in situ) PMID:21267068
- Mapk7: (TS23, RNA in situ) PMID:21267068
- Acox1: (TS23, RNA in situ) PMID:21267068
- Lyn: (TS20, immunohistochemistry); (TS17, immunohistochemistry)
- Arhgap39: (TS23, RNA in situ) PMID:21267068
- Melk: (TS23, RNA in situ) PMID:21267068
- Fuca2: (TS23, RNA in situ) PMID:21267068
- Zfp804a: (TS23, RNA in situ) PMID:21267068
- Tulp4 (TUB like protein 4): (TS23, RNA in situ) PMID:21267068
- 1700128F08Rik: (TS27, RNA in situ) PMID:16033648
- Acsl5: (TS23, RNA in situ) PMID:21267068
- Rnps1: (TS27, RNA in situ) PMID:16033648
- Cltb: (TS23, RNA in situ) PMID:21267068
- Gpr37: (TS23, RNA in situ) PMID:21267068
- Ccdc188: (TS23, RNA in situ) PMID:21267068
- Ifi44l: (TS23, RNA in situ) PMID:21267068
- Mir669a-9 (microRNA 4669a-9): (TS23, RNA in situ) PMID:21267068
- Cyp2j9: (TS23, RNA in situ) PMID:21267068
- Aktip: (TS23, RNA in situ) PMID:21267068
- Nherf1: (TS23, RNA in situ) PMID:21267068
- Ckm: (TS23, RNA in situ) PMID:21267068
- Acvr1b: (TS20, RNA in situ) PMID:7577669; (TS23, RNA in situ) PMID:21267068
- Cd47: (TS23, RNA in situ) PMID:21267068
- Cdh1: (TS23, RNA in situ) PMID:21267068
- Abca3: (TS23, RNA in situ) PMID:21267068
- Fgd3: (TS23, RNA in situ) PMID:21267068
- Abtb1 (ankyrin repeat and BTB domain containing 1): (TS23, RNA in situ) PMID:21267068
- Cntnap2: (TS23, RNA in situ) PMID:21267068
- Hnrnpk: (TS27, RNA in situ) PMID:16033648
- Tnfrsf11a (tumor necrosis factor receptor superfamily, member 11a, NFKB activator): (TS20, RT-PCR) PMID:23303310; (TS23, RT-PCR) PMID:23303310; 3 more
- Strip1: (TS23, RNA in situ) PMID:21267068
- Gpatch1: (TS27, RNA in situ) PMID:16033648
- Cyfip2: (TS23, RNA in situ) PMID:21267068
- Mir680-2: (TS23, RNA in situ) PMID:21267068
- Ache: (TS23, RNA in situ) PMID:21267068
- Exd2: (TS23, RNA in situ) PMID:21267068
- Magi3: (TS23, RNA in situ) PMID:21267068
- Hnrnpa3: (TS27, RNA in situ) PMID:16033648
- Mir466b-2: (TS23, RNA in situ) PMID:21267068
- Sdk1: (TS23, RNA in situ) PMID:21267068
- Prpf8: (TS27, RNA in situ) PMID:16033648
- Nr2c2: (TS23, RNA in situ) PMID:9694834; (TS24, RNA in situ) PMID:9006963
- Ofcc1: (TS16, RNA in situ) PMID:19766735
- Oprd1: (TS21, RNA in situ) PMID:9502813
- Onecut3: (TS23, RNA in situ) PMID:21267068
- Stx16: (TS23, RNA in situ) PMID:21267068
- Scoc (short coiled-coil protein): (TS23, RNA in situ) PMID:21267068
- Syt2 (synaptotagmin II): (TS23, RNA in situ) PMID:21267068
- Clcn6: (TS23, RNA in situ) PMID:21267068
- Tppp3: (TS23, RNA in situ) PMID:21267068
- Aimp1: (TS19, RNA in situ) PMID:9770485; (TS22, RNA in situ) PMID:10878614; 1 more
- L3mbtl1: (TS23, RNA in situ) PMID:21267068
- Gdpd5: (TS23, RNA in situ) PMID:21267068
- Txnl1: (TS28, RNA in situ) PMID:16438969
- Lrrc24: (TS17, RNA in situ) PMID:18848646
- Mir129-1: (TS23, RNA in situ) PMID:21267068
- Samd10: (TS23, RNA in situ) PMID:21267068
- Mir183: (TS23, RNA in situ) PMID:21267068
- Polr1d (polymerase (RNA) I polypeptide D): (TS23, RNA in situ) PMID:21267068
- Mir466: (TS23, RNA in situ) PMID:21267068
- Bhlhe23: (TS21, RNA in situ) PMID:11863370
- Pcdhb15: (TS25, RNA in situ) PMID:22969705
- Unkl: (TS23, RNA in situ) PMID:21267068
- S100a10: (TS17, RNA in situ) PMID:15979417; (TS23, RNA in situ) PMID:21267068
- Malt1: (TS23, RNA in situ) PMID:21267068
- Gm2824: (TS23, RNA in situ) PMID:21267068
- Shc2: (TS23, RNA in situ) PMID:21267068
- Zscan20: (TS23, RNA in situ) PMID:21267068
- Tjp1: (TS23, RNA in situ) PMID:21267068
- Cfap90: (TS23, RNA in situ) PMID:21267068
- Calb1: (TS22, immunohistochemistry) PMID:19288186; (TS20, immunohistochemistry) PMID:19288186; 2 more
- Nucleolin: (TS27, RNA in situ) PMID:16033648
- Ngfr: (TS20, RNA in situ) PMID:14643685; (TS23, RNA in situ) PMID:21267068; 5 more
- Scrn1: (TS23, RNA in situ) PMID:21267068
- Tafa4: (TS23, RNA in situ) PMID:21267068
- Hcfc1r1: (TS23, RNA in situ) PMID:21267068
- Trpv1 (transient receptor potential cation channel, subfamily V, member 1): (TS23, RNA in situ) PMID:21267068
- Plxna1: (TS20, RNA in situ) PMID:11683995; (TS22, RNA in situ) PMID:15661641; 1 more
- Rtn4rl2: (TS28, RNA in situ) PMID:14664809; (TS21, RT-PCR) PMID:19877281; 2 more
- Pou4f3: (TS26, immunohistochemistry) PMID:8876243; (TS23, RNA in situ) PMID:21267068
- Supt5 (suppressor of Ty 5, DSIF elongation factor subunit): (TS23, RNA in situ) PMID:21267068
- 2610042L04Rik: (TS23, RNA in situ) PMID:21267068
- Usp25: (TS23, RNA in situ) PMID:21267068
- Dalrd3: (TS23, RNA in situ) PMID:21267068
- Npy1r: (TS28, RNA in situ) PMID:9722158; (TS21, RT-PCR) PMID:19877281; 1 more
- Mir194-2: (TS20, RNA in situ) PMID:28941704
- Cyb5r4: (TS23, RNA in situ) PMID:21267068
- Ptma: (TS26, RNA in situ) PMID:8866647; (TS24, RNA in situ) PMID:8866647
- Gatd3a: (TS23, RNA in situ) PMID:21267068
- Kif3c (kinesin family member 3C): (TS23, RNA in situ) PMID:21267068
- R3hdm2: (TS23, RNA in situ) PMID:21267068
- Tspan9: (TS23, RNA in situ) PMID:21267068
- Nhlh1: (TS21, RNA in situ) PMID:1729708; (TS23, RNA in situ) PMID:21267068; 2 more
- Tmeff1 (transmembrane protein with EGF-like and two follistatin-like domains 1): (TS23, RNA in situ) PMID:11025219
- Pcdhb8: (TS23, RNA in situ) PMID:21267068
- Agpat5: (TS23, RNA in situ) PMID:21267068
- Mdga1: (TS23, RNA in situ) PMID:21267068
- Mrps27: (TS23, RNA in situ) PMID:21267068
- Snca: (TS20, immunohistochemistry) PMID:19885730; (TS19, immunohistochemistry) PMID:19885730; 4 more
- Hras: (TS23, RNA in situ) PMID:21267068
- Srsf4: (TS27, RNA in situ) PMID:16033648
- Zfp24: (TS20, RNA in situ) PMID:18096443; (TS23, RNA in situ) PMID:18096443; 4 more
- Akt3: (TS23, RNA in situ) PMID:21267068
- Homer2: (TS23, RNA in situ) PMID:21267068; (TS22, immunohistochemistry) PMID:32070057; 1 more
- Ncbp2as2: (TS23, RNA in situ) PMID:21267068
- Ralyl: (TS23, RNA in situ) PMID:21267068
- Paqr9: (TS23, RNA in situ) PMID:21267068
- Pcbp3: (TS27, RNA in situ) PMID:16033648; (TS23, RNA in situ) PMID:21267068
- Spag9: (TS23, RNA in situ) PMID:21267068
- Tmx2: (TS23, RNA in situ) PMID:21267068
- Pigo: (TS23, RNA in situ) PMID:21267068
- Ncam1: (TS21, knock-in reporter) PMID:9482932; (TS23, RNA in situ) PMID:21267068; 2 more
- Sema4g (sema domain, immunoglobulin domain (Ig), transmembrane domain (TM) and short cytoplasmic domain, (semaphorin) 4G): (TS22, RNA in situ) PMID:10495281; (TS23, RNA in situ) PMID:21267068
- Prdm15: (TS23, RNA in situ) PMID:21267068
- Hoxb1: (TS17, immunohistochemistry) PMID:32047912
- Il17rd: (TS20, RNA in situ) PMID:11960706
- Slc22a13: (TS23, RNA in situ) PMID:21267068
- Plxna4 (plexin A4): (TS20, RNA in situ) PMID:11683995; (TS23, RNA in situ) PMID:21267068; 3 more
- Churc1: (TS23, RNA in situ) PMID:21267068
- Vash1: (TS23, RNA in situ) PMID:21267068
- Bicc1: (TS27, RNA in situ) PMID:16033648
- 2310065F04Rik (RIKEN cDNA 2310065F04 gene): (TS23, RNA in situ) PMID:21267068
- Cadps: (TS23, RNA in situ) PMID:21267068
- Hdgfl1: (TS23, RNA in situ) PMID:21267068
- Pcdhb3: (TS23, RNA in situ) PMID:21267068
- Mtss2: (TS23, RNA in situ) PMID:21267068
- Tsg101 (tumor susceptibility gene 101): (TS23, RNA in situ) PMID:21267068
- Stmn3: (TS23, RNA in situ) PMID:21267068
- Carm1 (coactivator-associated arginine methyltransferase 1): (TS27, RNA in situ) PMID:16033648
- Cyp51: (TS23, RNA in situ) PMID:21267068
- Tmem59l: (TS23, RNA in situ) PMID:21267068
- Idh1: (TS23, RNA in situ) PMID:21267068
- Ggt7: (TS23, RNA in situ) PMID:21267068
- Npr3 (natriuretic peptide receptor 3): (TS17, RNA in situ) PMID:15196958; (TS20, RNA in situ) PMID:15196958
- Prmt2 (protein arginine N-methyltransferase 2): (TS27, RNA in situ) PMID:16033648
- Zfp57: (TS23, RNA in situ) PMID:21267068
- Rnmt: (TS23, RNA in situ) PMID:21267068
- Atp5mg (ATP synthase membrane subunit g): (TS23, RNA in situ) PMID:21267068
- Plekha1: (TS23, RNA in situ) PMID:21267068
- Parp8: (TS23, RNA in situ) PMID:21267068
- Foxo6: (TS22, RNA in situ) PMID:12857750; (TS20, RNA in situ) PMID:16326148; 1 more
- Mak16: (TS27, RNA in situ) PMID:16033648
- Srsf5: (TS27, RNA in situ) PMID:16033648
- Clcn2: (TS23, RNA in situ) PMID:21267068
- Gnao1: (TS17, immunohistochemistry) PMID:8078103; (TS23, RNA in situ) PMID:21267068
- Ncoa6: (TS23, RNA in situ) PMID:21267068
- Brpf1 (bromodomain and PHD finger containing, 1): (TS25, knock-in reporter) PMID:24646517
- Gpr85: (TS23, RNA in situ) PMID:21267068
- Serpina3m (serine (or cysteine) peptidase inhibitor, clade A, member 3M): (TS23, RNA in situ) PMID:21267068
- Dclre1b: (TS27, RNA in situ) PMID:16033648
- Lix1: (TS23, RNA in situ) PMID:12638132
- Spock1: (TS23, RNA in situ) PMID:21267068
- Mafa (MAF bZIP transcription factor A): (TS28, knock-in reporter) PMID:20213756; (TS22, knock-in reporter) PMID:20213756; 1 more
- Prmt1: (TS27, RNA in situ) PMID:16033648
- Map7d1: (TS23, RNA in situ) PMID:21267068
- Maob: (TS25, RNA in situ) PMID:12900932
- Egr2: (TS17, knock-in reporter) PMID:7903221; (TS19, knock-in reporter) PMID:7903221; 1 more
- Trappc6b: (TS23, RNA in situ) PMID:21267068
- Gap43: (TS20, immunohistochemistry) PMID:12106019; (TS17, RNA in situ) PMID:12106019; 11 more
- Snrnp200: (TS27, RNA in situ) PMID:16033648
- Orc5: (TS23, RNA in situ) PMID:21267068
- Taok1: (TS23, RNA in situ) PMID:21267068
- Abhd2: (TS23, RNA in situ) PMID:21267068
- Dlg1: (TS22, knock-in reporter) PMID:11238884
- Slc24a3: (TS23, RNA in situ) PMID:21267068
- Foxd3: (TS17, RT-PCR) PMID:32047912; (TS17, immunohistochemistry) PMID:32047912
- Lrrtm1 (leucine rich repeat transmembrane neuronal 1): (TS23, RNA in situ) PMID:21267068
- Zmym3 (zinc finger, MYM-type 3): (TS23, RNA in situ) PMID:21267068
- Pcdh10: (TS23, RNA in situ) PMID:21267068; (TS26, RNA in situ) PMID:15882583
- Onecut2: (TS23, RNA in situ) PMID:21267068
- Carns1: (TS23, RNA in situ) PMID:21267068
- Efnb3: (TS20, RNA in situ) PMID:20014408
- Chmp2a: (TS23, RNA in situ) PMID:21267068
- Gzmn: (TS23, RNA in situ) PMID:21267068
- Wasf3 (WASP family, member 3): (TS23, RNA in situ) PMID:21267068
- Herc1: (TS23, RNA in situ) PMID:21267068
- Prkar2b: (TS23, RNA in situ) PMID:21267068
- Cmpk2: (TS23, RNA in situ) PMID:21267068
- Fbxo9: (TS23, RNA in situ) PMID:21267068
- Lrrk2: (TS28, RNA in situ) PMID:20403420
- Gsk3b: (TS23, RNA in situ) PMID:21267068
- Spred2: (TS21, knock-in reporter) PMID:20882678; (TS19, knock-in reporter) PMID:20882678
- Mgat4b: (TS23, RNA in situ) PMID:21267068
- Lyzl4: (TS23, RNA in situ) PMID:21267068
- Praf2: (TS23, RNA in situ) PMID:21267068
- Ptprn: (TS23, RNA in situ) PMID:21267068
- Ckb: (TS23, RNA in situ) PMID:21267068
- Mtmr6: (TS23, RNA in situ) PMID:21267068
- Smdt1 (single-pass membrane protein with aspartate rich tail 1): (TS23, RNA in situ) PMID:21267068
- Atrx: (TS21, RNA in situ) PMID:7874112
- Asns: (TS23, RNA in situ) PMID:21267068
- Klhdc8a: (TS23, RNA in situ) PMID:21267068
- Map1lc3b: (TS19, RNA in situ) PMID:18069693
- Jup: (TS23, RNA in situ) PMID:21267068
- Lrrn2: (TS23, RNA in situ) PMID:21267068
- Edar: (TS23, RNA in situ) PMID:21267068
- Bbs9: (TS23, RNA in situ) PMID:21267068
- Zfp40: (TS21, RNA in situ) PMID:8432396
- Tub: (TS19, RNA in situ) PMID:9700199
- Sf3b1: (TS27, RNA in situ) PMID:16033648
- Psen1: (TS23, RNA in situ) PMID:21267068
- Lime1: (TS23, RNA in situ) PMID:21267068
- Lypd1: (TS20, RNA in situ) PMID:16236524; (TS23, RNA in situ) PMID:21267068
- Rundc3a: (TS23, RNA in situ) PMID:21267068
- Acss2: (TS23, RNA in situ) PMID:21267068
- Map1lc3a: (TS23, RNA in situ) PMID:21267068; (TS19, RNA in situ) PMID:18069693
- Slc25a46 (solute carrier family 25, member 46): (TS23, RNA in situ) PMID:21267068
- Chd7: (TS20, knock-in reporter) PMID:17334657
- Isl2: (TS17, immunohistochemistry) PMID:14499653; (TS23, RNA in situ) PMID:21267068
- Gm3099: (TS23, RNA in situ) PMID:21267068
- Ntm: (TS23, RNA in situ) PMID:21267068
- Npy2r: (TS23, RNA in situ) PMID:21267068; (TS28, RNA in situ) PMID:9722158
- Tmem50b: (TS23, RNA in situ) PMID:21267068; (TS22, RNA in situ) PMID:18541381
- Ap3b2: (TS22, RNA in situ) PMID:7671305; (TS23, RNA in situ) PMID:21267068
- Zcchc10: (TS27, RNA in situ) PMID:16033648
- Ablim3: (TS23, RNA in situ) PMID:21267068
- Adgrg2: (TS23, RNA in situ) PMID:21267068; (TS21, RT-PCR) PMID:19877281
- Ppm1j: (TS23, RNA in situ) PMID:21267068
- Tnks: (TS23, RNA in situ) PMID:21267068
- Grm8: (TS24, RNA in situ) PMID:7722646
- Hivep3: (TS22, RNA in situ) PMID:12001065; (TS21, RNA in situ) PMID:12001065
- Rora: (TS28, RNA in situ) PMID:14966198; (TS28, immunohistochemistry) PMID:14966198
- Pde4dip: (TS23, RNA in situ) PMID:21267068
- Sf3b3: (TS27, RNA in situ) PMID:16033648
- Stmn2 (stathmin-like 2): (TS17, RNA in situ) PMID:9539122; (TS23, RNA in situ) PMID:21267068
- Gpr142: (TS26, RNA in situ) PMID:16378626
- Arpp21: (TS23, RNA in situ) PMID:21267068
- Rec8 (REC8 meiotic recombination protein): (TS23, RNA in situ) PMID:21267068
- Adipor1: (TS20, RNA in situ) PMID:15939384; (TS23, RNA in situ) PMID:15939384
- Pafah1b1: (TS23, RNA in situ) PMID:21267068
- Mkrn3: (TS23, RNA in situ) PMID:21267068
- Rbms2: (TS27, RNA in situ) PMID:16033648
- Taco1: (TS23, RNA in situ) PMID:21267068
- Ankrd46 (ankyrin repeat domain 46): (TS23, RNA in situ) PMID:21267068
- Ptpra: (TS23, immunohistochemistry) PMID:8887319; (TS23, RNA in situ) PMID:8887319
- Ret: (TS20, RNA in situ) PMID:12759189; (TS21, RNA in situ) PMID:8306871; 5 more
- Samd14: (TS23, RNA in situ) PMID:21267068
- Slc20a1: (TS23, RNA in situ) PMID:21267068
- Tmem132e: (TS22, RNA in situ) PMID:35690356
- Kcnmb4: (TS23, RNA in situ) PMID:21267068
- Snrpf: (TS27, RNA in situ) PMID:16033648
- Ttl: (TS23, RNA in situ) PMID:21267068
- Kcnc4: (TS23, RNA in situ) PMID:21267068
- Cstf3 (cleavage stimulation factor, 3' pre-RNA, subunit 3): (TS23, RNA in situ) PMID:21267068
- Zfat: (TS23, RNA in situ) PMID:21267068
- Mageh1: (TS23, RNA in situ) PMID:21267068
- AU040320: (TS23, RNA in situ) PMID:21267068
- Snrnp35: (TS27, RNA in situ) PMID:16033648
- Slco5a1: (TS23, RNA in situ) PMID:21267068
- Ddhd1: (TS23, RNA in situ) PMID:21267068
- Trp53inp2: (TS21, RNA in situ) PMID:17238154; (TS20, RNA in situ) PMID:17238154; 2 more
- Mir107: (TS17, RNA in situ) PMID:20558326
- Slc35e4: (TS23, RNA in situ) PMID:21267068
- Slc12a2: (TS26, RNA in situ) PMID:11287208; (TS23, RNA in situ) PMID:11287208; 3 more
- Gnaz: (TS24, RT-PCR) PMID:9593921; (TS25, RT-PCR) PMID:9593921; 5 more
- Tspyl4: (TS23, RNA in situ) PMID:21267068
- Timp2: (TS24, RNA in situ) PMID:30822518; (TS25, RNA in situ) PMID:9325265
- Nrxn1: (TS23, RNA in situ) PMID:21267068; (TS23, RNA in situ) PMID:7722633
- Myo18a: (TS23, RNA in situ) PMID:21267068
- Mir206: (TS23, RNA in situ) PMID:21267068
- Dpf1: (TS20, northern) PMID:10602997; (TS16, northern) PMID:10602997; 4 more
- Cyp4x1: (TS23, RNA in situ) PMID:21267068
- Mir466b-1 (microRNA 466b-1): (TS23, RNA in situ) PMID:21267068
- Dab2ip: (TS20, knock-in reporter) PMID:25721469; (TS22, knock-in reporter) PMID:25721469
- Kcne5 (potassium voltage-gated channel subfamily E regulatory subunit 5): (TS17, RNA in situ) PMID:10493825
- G3bp2: (TS27, RNA in situ) PMID:16033648
- Cend1: (TS23, RNA in situ) PMID:21267068; (TS21, RT-PCR) PMID:19877281
- Coa5: (TS23, RNA in situ) PMID:21267068
- Lonrf2: (TS23, RNA in situ) PMID:21267068
- C130070B15Rik: (TS23, RNA in situ) PMID:21267068
- Rtl6: (TS23, RNA in situ) PMID:21267068
- Ano1: (TS20, RNA in situ) PMID:19059364
- Ccm2: (TS23, RNA in situ) PMID:21267068
- Zcchc12: (TS23, RNA in situ) PMID:21267068; (TS27, RNA in situ) PMID:16033648
- Dusp26: (TS23, RNA in situ) PMID:21267068
- Slc35e1: (TS23, RNA in situ) PMID:21267068
- Maoa: (TS23, RNA in situ) PMID:21267068
- Megf8: (TS20, RNA in situ) PMID:24052814; (TS22, RNA in situ) PMID:24052814; 2 more
- Cc2d1b: (TS23, RNA in situ) PMID:21267068
- Grb14: (TS23, RNA in situ) PMID:21267068
- Reep5: (TS23, RNA in situ) PMID:21267068
- Syncrip: (TS27, RNA in situ) PMID:16033648
- Phyhipl: (TS23, RNA in situ) PMID:21267068
- Sirt1: (TS22, immunohistochemistry) PMID:21054562
- Pacsin1: (TS23, RNA in situ) PMID:21267068
- Met: (TS20, RNA in situ) PMID:14522873
- Faap100: (TS23, RNA in situ) PMID:21267068
- Mir669a-10: (TS23, RNA in situ) PMID:21267068
- Cdk5rap1: (TS23, RNA in situ) PMID:21267068
- Insrr: (TS23, RNA in situ) PMID:21267068
- Tmeff2: (TS23, RNA in situ) PMID:21267068
- Calb2: (TS21, immunohistochemistry) PMID:15253936
- Psmd12: (TS23, RNA in situ) PMID:21267068
- Pdgfa: (TS21, immunohistochemistry) PMID:1324805; (TS23, immunohistochemistry) PMID:1324805
- Rbfox3: (TS20, immunohistochemistry) PMID:18160648; (TS20, immunohistochemistry) PMID:19288186; 7 more
- Myo10: (TS23, RNA in situ) PMID:21267068
- Xlr3a: (TS23, RNA in situ) PMID:21267068
- Tceal9: (TS21, RNA in situ) PMID:33100228
- Slit1: (TS25, RNA in situ) PMID:10433822
- Syn1: (TS23, RNA in situ) PMID:21267068
- Zfyve27: (TS23, RNA in situ) PMID:21267068
- Gpr151 (G protein-coupled receptor 151): (TS24, RNA in situ) PMID:15111018
- Nectin3: (TS23, RNA in situ) PMID:21267068
- Pten: (TS21, RNA in situ) PMID:29115005
- Fzd3: (TS19, RNA in situ) PMID:18364260
- Brinp1: (TS23, RNA in situ) PMID:21267068
- Map4k4: (TS23, RNA in situ) PMID:21267068
- Ghitm: (TS23, RNA in situ) PMID:21267068
- Ate1: (TS23, RNA in situ) PMID:21267068
- Atp6v1f: (TS23, RNA in situ) PMID:21267068
- Epha7: (TS25, RNA in situ) PMID:8750872; (TS25, RNA in situ) PMID:8541219; 6 more
- Srek1: (TS27, RNA in situ) PMID:16033648
- Mir654: (TS23, RNA in situ) PMID:21267068
- Strap: (TS23, RNA in situ) PMID:21267068
- Wipi2: (TS23, RNA in situ) PMID:21267068
- Sox2: (TS17, immunohistochemistry) PMID:18282814; (TS23, RNA in situ) PMID:21267068
- A230006K03Rik: (TS23, RNA in situ) PMID:21267068
- Scn5a: (TS23, RNA in situ) PMID:21267068
- Mef2c: (TS23, RNA in situ) PMID:21267068
- Nxpe2: (TS23, RNA in situ) PMID:21267068
- Casp3: (TS19, RNA in situ) PMID:9804900; (TS22, immunohistochemistry) PMID:19288186; 11 more
- Mfap3l: (TS23, RNA in situ) PMID:21267068
- Palm: (TS23, RNA in situ) PMID:21267068
- Snapc3: (TS23, RNA in situ) PMID:21267068
- Cyp2ab1: (TS23, RNA in situ) PMID:21267068
- Pmm1: (TS23, RNA in situ) PMID:21267068
- Nsf: (TS23, RNA in situ) PMID:21267068
- Kif13b: (TS23, RNA in situ) PMID:21267068
- Ssc5d: (TS23, RNA in situ) PMID:21267068
- Ndrg4: (TS23, RNA in situ) PMID:21267068
- Alk: (TS24, immunohistochemistry) PMID:16458083; (TS21, immunohistochemistry) PMID:16458083; 3 more
- Cacnb1: (TS23, RNA in situ) PMID:21267068
- Msi1: (TS27, RNA in situ) PMID:16033648
- Slc7a4: (TS23, RNA in situ) PMID:21267068
- Gpc1: (TS23, RNA in situ) PMID:21267068
- Ebf2: (TS17, RNA in situ) PMID:9211912; (TS20, RNA in situ) PMID:9211912
- Hdac4: (TS23, RNA in situ) PMID:21267068
- Ube2dnl2: (TS23, RNA in situ) PMID:21267068
- Atp9a: (TS28, RNA in situ) PMID:11015572; (TS25, RNA in situ) PMID:11015572
- Atxn2: (TS23, RNA in situ) PMID:21267068
- Neurod1 (neurogenic differentiation 1): (TS23, RNA in situ) PMID:21267068; (TS19, RNA in situ) PMID:7754368; 4 more
- Napb: (TS23, RNA in situ) PMID:21267068
- Ralgds: (TS23, RNA in situ) PMID:21267068
- Hey2: (TS23, RNA in situ) PMID:21267068; (TS19, RNA in situ) PMID:10415358; 1 more
- Oprm1: (TS21, RNA in situ) PMID:9502813
- Gdi1: (TS23, RNA in situ) PMID:21267068; (TS24, RNA in situ) PMID:7543319
- Kctd11: (TS24, RNA in situ) PMID:12186855
- Arpc5l: (TS23, RNA in situ) PMID:21267068
- Heatr5a: (TS23, RNA in situ) PMID:21267068
- Cntn2: (TS20, immunohistochemistry) PMID:8089271; (TS21, immunohistochemistry) PMID:8089271; 4 more
- Pgm2l1: (TS23, RNA in situ) PMID:21267068
- Tmem179: (TS23, RNA in situ) PMID:21267068
- Csrnp3: (TS23, RNA in situ) PMID:21267068
- Drc4: (TS23, RNA in situ) PMID:21267068
- Adcyap1: (TS23, RNA in situ) PMID:21267068; (TS19, RNA in situ) PMID:9729410; 1 more
- Mid2: (TS17, RNA in situ) PMID:10400986
- Cd200r2: (TS23, RNA in situ) PMID:21267068
- Flrt1: (TS17, RNA in situ) PMID:16872596
- Cd200: (TS23, RNA in situ) PMID:21267068
- Mir466b-4: (TS23, RNA in situ) PMID:21267068
- Adam19: (TS19, RNA in situ) PMID:9622634
- Hmox2: (TS23, RNA in situ) PMID:21267068
- Bmerb1: (TS23, RNA in situ) PMID:21267068
- Cyp11a1: (TS26, immunohistochemistry) PMID:14576192
- Shoc2: (TS23, RNA in situ) PMID:21267068
- Dpysl2: (TS24, immunohistochemistry) PMID:9555025
- Zcrb1: (TS27, RNA in situ) PMID:16033648
- Tspan13: (TS23, RNA in situ) PMID:21267068
- Ebf3: (TS23, RNA in situ) PMID:21267068
- Grm4: (TS23, RNA in situ) PMID:21267068
- Rhou: (TS23, RNA in situ) PMID:11459829
- Vps9d1: (TS23, RNA in situ) PMID:21267068
- Pcna: (TS28, immunohistochemistry) PMID:10891596
- Lpar3 (lysophosphatidic acid receptor 3): (TS21, RNA in situ) PMID:12401212
- Eps15: (TS20, RNA in situ) PMID:7566980; (TS23, RNA in situ) PMID:21267068
- Ric8a: (TS20, knock-in reporter) PMID:12971991; (TS17, RNA in situ) PMID:12971991; 2 more
- Nacad: (TS23, RNA in situ) PMID:21267068
- Rapgef4: (TS23, RNA in situ) PMID:21267068
- Rtn2: (TS28, RNA in situ) PMID:14664809
- Tmem70: (TS23, RNA in situ) PMID:21267068
- Myt1: (TS19, RNA in situ) PMID:24214099; (TS21, RNA in situ) PMID:24214099; 1 more
- Csk: (TS18, RNA in situ) PMID:15979417
- Aacs: (TS23, RNA in situ) PMID:21267068
- Tle1: (TS23, RNA in situ) PMID:21267068
- Ube2e1: (TS23, RNA in situ) PMID:21267068
- Pisd-ps3: (TS23, RNA in situ) PMID:21267068
- Ccnd2: (TS21, RT-PCR) PMID:19877281
- Chga: (TS23, RNA in situ) PMID:21267068
- Tceal8: (TS21, RNA in situ) PMID:33100228
- Rimoc1: (TS23, RNA in situ) PMID:21267068
- Mpz: (TS23, RNA in situ) PMID:21267068
- Rps6ka3: (TS19, RNA in situ) PMID:12711546; (TS21, RNA in situ) PMID:12711546
- Tmem132a: (TS23, RNA in situ) PMID:21267068; (TS22, RNA in situ) PMID:35690356
- Ppm1h: (TS23, RNA in situ) PMID:21267068
- Leng9: (TS23, RNA in situ) PMID:21267068
- Tcaf1: (TS23, RNA in situ) PMID:21267068
- Hes3: (TS22, RNA in situ) PMID:9152013
- Ahr: (TS19, RNA in situ) PMID:8589437
- Alyref2: (TS27, RNA in situ) PMID:16033648
- Gnb4: (TS23, RNA in situ) PMID:21267068
- Dmxl2: (TS23, RNA in situ) PMID:21267068
- Smurf1: (TS23, RNA in situ) PMID:21267068
- Ccdc148: (TS23, RNA in situ) PMID:21267068
- Ppm1l: (TS23, RNA in situ) PMID:21267068
- Cbarp: (TS23, RNA in situ) PMID:21267068
- Ppp2r1a: (TS23, RNA in situ) PMID:21267068
- Celf4: (TS23, RNA in situ) PMID:21267068; (TS27, RNA in situ) PMID:16033648
- Tmem145: (TS23, RNA in situ) PMID:21267068
- Ccer1: (TS23, RNA in situ) PMID:21267068
- Creb3: (TS23, RNA in situ) PMID:21267068
- Plxnd1 (plexin D1): (TS20, RNA in situ) PMID:12412018; (TS20, RNA in situ) PMID:11683995
- Psmb3: (TS23, RNA in situ) PMID:21267068
- Atp13a2: (TS23, RNA in situ) PMID:21267068
- Cacnb3: (TS23, RNA in situ) PMID:21267068
- Hgs: (TS23, RNA in situ) PMID:21267068
- Rnf180: (TS23, RNA in situ) PMID:21267068
- Zfp7: (TS23, RNA in situ) PMID:21267068
- Vav3: (TS23, RNA in situ) PMID:21267068
- Tubb3: (TS16, immunohistochemistry) PMID:9539122; (TS21, immunohistochemistry) PMID:18772898; 16 more
- Itga7: (TS23, RNA in situ) PMID:21267068
- Slc9a6: (TS23, RNA in situ) PMID:21267068
- Fcho1: (TS23, RNA in situ) PMID:21267068
- Fubp1: (TS27, RNA in situ) PMID:16033648
- Kcnj14: (TS23, RNA in situ) PMID:21267068
- Fgf1 (fibroblast growth factor 1): (TS22, RNA in situ) PMID:16123981; (TS23, RNA in situ) PMID:21267068
- Pam16: (TS22, immunohistochemistry) PMID:12704206
- Apc2: (TS23, RNA in situ) PMID:21267068
- Igsf9: (TS17, RNA in situ) PMID:11991715
- Mxra7: (TS23, RNA in situ) PMID:21267068
- Rfx5: (TS23, RNA in situ) PMID:21267068
- Sobp: (TS21, RNA in situ) PMID:18579736
- Sod2: (TS23, RNA in situ) PMID:21267068; (TS26, immunohistochemistry) PMID:21710439
- Galnt9: (TS23, RNA in situ) PMID:21267068
- Rasal2: (TS23, RNA in situ) PMID:21267068
- Tln2: (TS23, RNA in situ) PMID:21267068
- Postn: (TS21, immunohistochemistry) PMID:18040074; (TS24, immunohistochemistry) PMID:18040074; 1 more
- Srsf6 (serine and arginine-rich splicing factor 6): (TS27, RNA in situ) PMID:16033648
- Farsb: (TS23, RNA in situ) PMID:21267068
- Dst: (TS27, RNA in situ) PMID:9242412; (TS22, RNA in situ) PMID:9581287
- Dock10: (TS23, RNA in situ) PMID:21267068
- Nap1l2: (TS23, RNA in situ) PMID:21267068
- Sox8: (TS17, knock-in reporter) PMID:19638316
- Wnt3: (TS21, RNA in situ) PMID:1363370
- Zc4h2 (zinc finger, C4H2 domain containing): (TS23, RNA in situ) PMID:21267068
- Fam171b: (TS23, RNA in situ) PMID:21267068
- Amy1 (amylase 1, salivary): (TS23, RNA in situ) PMID:21267068
- Csmd2: (TS23, RNA in situ) PMID:21267068
- Gnal: (TS23, RNA in situ) PMID:21267068
- Acot7: (TS23, RNA in situ) PMID:21267068
- Ppm1a: (TS23, RNA in situ) PMID:21267068
- Kcnb2: (TS23, RNA in situ) PMID:21267068
- Pdcd2: (TS23, RNA in situ) PMID:21267068
- Arl5a: (TS23, RNA in situ) PMID:21267068
- Ntng2: (TS23, RNA in situ) PMID:21267068
- Mkln1 (muskelin 1, intracellular mediator containing kelch motifs): (TS22, RNA in situ) PMID:17049906; (TS20, RNA in situ) PMID:17049906
- Cacna1d: (TS22, RNA in situ) PMID:19959638; (TS23, RNA in situ) PMID:21267068; 2 more
- Tpgs2: (TS23, RNA in situ) PMID:21267068
- Arrb1 (arrestin, beta 1): (TS23, RNA in situ) PMID:21267068
- Ccpg1: (TS23, RNA in situ) PMID:21267068
- Relch (RAB11 binding and LisH domain, coiled-coil and HEAT repeat containing): (TS23, RNA in situ) PMID:21267068
- Znrd2 (zinc ribbon domain containing 2): (TS24, RNA in situ) PMID:10512749

Structure: trigeminal ganglion
Identifier: EMAPA:16797
Parent terms: is a cranial ganglion
